pde4d
Homo sapiens, Harmonizome dataset GeneRIF Biological Term Annotations

phosphodiesterase 4D, cAMP-specific. This gene encodes one of four mammalian counterparts to the fruit fly 'dunce' gene. The encoded protein has 3',5'-cyclic-AMP phosphodiesterase activity and degrades cAMP, which acts as a signal transduction molecule in multiple cell types. This gene uses different promoters to generate multiple alternatively spliced transcript variants that encode functional proteins.[provided by RefSeq, Sep 2009] (NCBI Entrez Gene Database, 5144)

Set type: biological term
Association: gene-biological term associations from literature-supported statements describing functions of genes
Measurement: association by literature curation

Genes (15):
ADRB2, ALOX5AP, CDH5, DISC1, EGLN1, IL1A, IL1B, MTOR, NDE1, PDE4B, PDE4D, PRKAR1A, RAPGEF3, RGS5, RHEB
